microRNA set: mir-1898
Species: Mus musculus
Database: miEAA, miRBase Family precursor

microRNAs (1):
- mmu-mir-1898
